mitochondrial translational initiation
Aspergillus nidulans FGSC A4, Gene Ontology annotations

The process preceding formation of the peptide bond between the first two amino acids of a protein in a mitochondrion. This includes the formation of a complex of the ribosome, mRNA, and an initiation complex that contains the first aminoacyl-tRNA.

Identifier: GO:0070124
Synonyms: mitochondrial translation initiation
Parent terms: is a translational initiation; part of mitochondrial translation
Aspect: biological process
Evidence codes: IBA biological aspect of ancestor

Genes annotated directly: involved in, IBA (5):
ANIA_01083, ANIA_05978, ANIA_06039, ANIA_07450, ANIA_10535
